Organism: Homo sapiens
Source: DrugCentral

Targets (5):
- CACNA1C (calcium voltage-gated channel subunit alpha1 C): gating inhibitor; mechanism of action; pIC50 8.8; ion channel
- CACNA1D (calcium voltage-gated channel subunit alpha1 D): gating inhibitor; mechanism of action; pIC50 9.3; ion channel
- CACNA1H (calcium voltage-gated channel subunit alpha1 H): pKi 5.509; ion channel
- KCNH2 (potassium voltage-gated channel subfamily H member 2): ion channel
- NR1I2 (nuclear receptor subfamily 1 group I member 2): nuclear hormone receptor

Compound: isradipine
